Organism: Caenorhabditis elegans
Source: Alliance of Genome Resources disease annotations
Evidence codes: IEA electronic annotation

Associated genes (1):
- glo-4 (X-linked retinitis pigmentosa GTPase regulator homolog): implicated via orthology, IEA based on RPGR (Hsa)

Disease: X-linked atrophic macular degeneration
A macular degeneration characterized by macular atrophy causing progressive loss of visual acuity with minimal peripheral visual impairment that has material basis in hemizygous mutation in RPGR on chromosome Xp11.4.
Identifier: DOID:0112157
Parent terms: is a X-linked recessive disease; is a X-Linked Macular Dystrophy
